Organism: Xenopus tropicalis
Source: Alliance of Genome Resources disease annotations
Evidence codes: IEA electronic annotation

Associated genes (1):
- nras (neuroblastoma RAS viral (v-ras) oncogene homolog): implicated via orthology, IEA based on NRAS (Hsa)

Disease: autoimmune lymphoproliferative syndrome type 4
An autoimmune lymphoproliferative syndrome that has material basis in somatic mutation in the NRAS gene or the KRAS gene on chromosome 12p12.
Identifier: DOID:0110117
Synonyms: ALPS4; ALPS type 4; ALPS type IV; autoimmune lymphoproliferative syndrome type IV; RALD; RAS-associated autoimmune leukoproliferative disease
Parent terms: is a autosomal dominant disease; is a autoimmune lymphoproliferative syndrome
